non-syndromic X-linked intellectual developmental disorder 111
Homo sapiens, Rat Genome Database disease ontology annotations

A non-syndromic X-linked intellectual disability characterized by different degrees of impaired intellectual development associated with motor, speech and behavioral impairments that has material basis in hemizygous or heterozygous mutation in the SLITRK2 gene on chromosome Xq27.

Identifier: DOID:0060929
Synonyms: SLITRK2-RELATED CONDITION; XLID111; X-Linked Intellectual Developmental Disorder 111
Parent terms: is a non-syndromic X-linked intellectual disability
Evidence codes: IAGP association of genotype and phenotype; ISS sequence or structural similarity

Genes annotated directly (2):
- SLITRK2 (SLIT and NTRK like family member 2): IAGP from ClinVar; IAGP from OMIM; IAGP from ClinVar PMID:25741868; 3 more
- SPTA1 (spectrin alpha, erythrocytic 1): IAGP from ClinVar PMID:25741868
